SUMO conjugating enzyme activity
Arabidopsis thaliana, Gene Ontology annotations

Isoenergetic transfer of SUMO from one protein to another via the reaction X-SUMO + Y = Y-SUMO + X, where both the X-SUMO and Y-SUMO linkages are thioester bonds between the C-terminal amino acid of SUMO and a sulfhydryl side group of a cysteine residue.

Identifier: GO:0061656
Parent terms: is a SUMO transferase activity; is a ubiquitin-like protein conjugating enzyme activity
Aspect: molecular function
Evidence codes: IBA biological aspect of ancestor

Genes annotated directly (1):
- SCE1 (sumo conjugation enzyme 1): enables, IBA
